gga-miR-7454-3p
Gallus gallus, miRDB v6.0

Method: targets predicted by MirTarget, scored from 50 to 100; a score above 80 is most likely real

Predicted targets, score 80 to 90 (90):
- ADAMTS6 (ADAM metallopeptidase with thrombospondin type 1 motif 6)
- ADGRB1 (adhesion G protein-coupled receptor B1)
- ALS2 (alsin Rho guanine nucleotide exchange factor ALS2)
- APIP (APAF1 interacting protein)
- ARHGAP24 (Rho GTPase activating protein 24)
- ARID4B (AT-rich interaction domain 4B)
- ATRN (attractin)
- BANP (BTG3 associated nuclear protein)
- BLOC1S2 (biogenesis of lysosomal organelles complex 1 subunit 2)
- BMP2K (BMP2 inducible kinase)
- CBX7 (chromobox homolog 7)
- CCDC80 (coiled-coil domain containing 80)
- CHIC1 (cysteine rich hydrophobic domain 1)
- COG2 (component of oligomeric golgi complex 2)
- COL2A1 (collagen type II alpha 1 chain)
- CPEB4 (cytoplasmic polyadenylation element binding protein 4)
- CYP51A1 (cytochrome P450 family 51 subfamily A member 1)
- DHRS12 (dehydrogenase/reductase 12)
- DLL4 (delta like canonical Notch ligand 4)
- DNAJB9 (DnaJ heat shock protein family (Hsp40) member B9)
- E2F4 (E2F transcription factor 4)
- EIF2AK1 (eukaryotic translation initiation factor 2 alpha kinase 1)
- ERGIC1 (endoplasmic reticulum-golgi intermediate compartment 1)
- FAM167A (family with sequence similarity 167, member A)
- FAM78B (family with sequence similarity 78 member B)
- FAT1 (FAT atypical cadherin 1)
- FBXW11 (F-box and WD repeat domain containing 11)
- FGD6 (FYVE, RhoGEF and PH domain containing 6)
- FIGN (fidgetin, microtubule severing factor)
- FKTN (fukutin)
- FOS (Fos proto-oncogene, AP-1 transcription factor subunit)
- GALNT1 (polypeptide N-acetylgalactosaminyltransferase 1)
- GLI2 (GLI family zinc finger 2)
- GOLPH3 (golgi phosphoprotein 3)
- GPD1L2 (glycerol-3-phosphate dehydrogenase 1)
- GUCY1A2 (guanylate cyclase 1 soluble subunit alpha 2)
- HLF (HLF, PAR bZIP transcription factor)
- HOXD13 (homeobox D13)
- INPP5E (inositol polyphosphate-5-phosphatase E)
- IPMK (inositol polyphosphate multikinase)
- IQCE (IQ motif containing E)
- IVNS1ABP (influenza virus NS1A binding protein)
- KCNJ6 (potassium inwardly rectifying channel subfamily J member 6)
- KLHL21 (kelch like family member 21)
- KLHL31 (kelch like family member 31)
- LAMA1 (laminin subunit alpha 1)
- LARP7 (La ribonucleoprotein domain family member 7)
- LHX8 (LIM homeobox 8)
- LIFR (LIF receptor subunit alpha)
- LOC415664 (uncharacterized oxidoreductase-like)
- MAT1A (methionine adenosyltransferase 1A)
- MCCC2L (methylcrotonoyl-Coenzyme A carboxylase 2-like)
- MIB2 (mindbomb E3 ubiquitin protein ligase 2)
- MIDEAS (mitotic deacetylase associated SANT domain protein)
- MTG2 (mitochondrial ribosome associated GTPase 2)
- MVB12B (multivesicular body subunit 12B)
- NEO1 (neogenin 1)
- PAG1 (phosphoprotein membrane anchor with glycosphingolipid microdomains 1)
- PCDHGC3 (protocadherin gamma subfamily C, 3)
- PITPNC1 (phosphatidylinositol transfer protein cytoplasmic 1)
- PLEKHH2 (pleckstrin homology, MyTH4 and FERM domain containing H2)
- PPM1L (protein phosphatase, Mg2+/Mn2+ dependent 1L)
- PPP2R5D (protein phosphatase 2 regulatory subunit B'delta)
- PRDX1 (peroxiredoxin 1)
- PRR14L (proline rich 14-like)
- RAB1B (RAB1B, member RAS oncogene family)
- RIMS4 (regulating synaptic membrane exocytosis 4)
- RPP40 (ribonuclease P/MRP subunit p40)
- SDC1 (syndecan 1)
- SLBP (stem-loop histone mRNA binding protein)
- SLIT3 (slit guidance ligand 3)
- SMTNL2 (smoothelin like 2)
- SON (SON DNA binding protein)
- SPAG6 (sperm associated antigen 6)
- STOM (stomatin)
- SYT14 (synaptotagmin 14)
- TBC1D15 (TBC1 domain family member 15)
- TNFAIP1 (TNF alpha induced protein 1)
- TNFSF10 (tumor necrosis factor superfamily member 10)
- TOR1BL (torsin family 1 member B like)
- TPRA1 (transmembrane protein adipocyte associated 1)
- TRAF3 (TNF receptor associated factor 3)
- UBE2V1 (ubiquitin conjugating enzyme E2 V1)
- UCHL5 (ubiquitin C-terminal hydrolase L5)
- UMAD1 (UBAP1-MVB12-associated (UMA) domain containing 1)
- UNC5D (unc-5 netrin receptor D)
- VSNL1 (visinin like 1)
- XDH (xanthine dehydrogenase)
- ZNF148 (zinc finger protein 148)
- ZSWIM5 (zinc finger SWIM-type containing 5)

Predicted targets, score 90 to 100 (38):
RPRD1A, TSHZ2, ONECUT1, GRHL2, CLEC16A, DCDC2, MCC, BAG1, CNGA1, CNIH1, ADSS2, CFAP43, CHM, TANC2, RASA2, ZZZ3, GSK3A, SALL4, HERC2, EIF1AX, ONECUT2, HHIP, ZMIZ1, SNAP91, TMEM213,
MED1, FGF20, HID1, SLC2A12, PYROXD1, CRB1, BCL11A, CNOT2, PLCL1, CBX8, CDK6, PCTP, DPP9

Transcript models since retired from RefSeq, score 80 or more (102):
XM_015284660, XM_015284644, XM_015283223, XM_004944962, XM_015298029, XM_015284656, XM_015296867, XM_015279761, XM_415932, XM_015284649, XM_015279053, XM_015290433, XM_015288716, XM_015284640, XM_015295658, XM_015290427, XM_015284642, XM_015277711, XM_004939934, XM_015279978, XM_015275946, XM_015284641, XM_015293586, XM_015285563, XM_015283222,
XM_004949879, XM_004935357, XM_015276489, XM_015296211, XM_420680, XM_015283860, XM_004941112, XM_429413, XM_015283953, XM_015284639, XM_004935478, XM_424470, XM_015283221, XM_004935990, XM_015285564, XM_015284647, XM_015283226, XM_015285552, XM_415449, XM_015284643, XM_004940072, XM_015281665, XM_015287818, XM_015295800, XM_015298031,
XM_015283859, XM_015288290, XM_015283857, XM_015283742, XM_015284651, XM_015285562, XM_015282854, XM_015278187, XM_015281392, XM_015283225, XM_015276493, XM_015288813, XM_003641670, XM_015293944, XM_015289787, XM_015284654, XM_015288419, XM_015283349, XM_015284652, XM_015289967, XM_004945923, XM_015290428, XM_004945922, XM_015284650, XM_015300200,
XM_015282688, XM_015283741, XM_015276490, XM_015284645, XM_015289064, XM_004939933, XM_015284658, XM_015296314, XM_015286157, XM_015285561, XM_015284655, XM_015288715, XM_003640519, XM_004949276, XM_015284659, XM_015283228, XM_015287823, XM_015283224, XM_015293582, XM_015283642, XM_015288288, XM_015284661, XM_004935338, XM_424885, XM_015283854,
XM_004941111, XM_015284653
